# polyuridylation-dependent mRNA catabolic process

Organism: Schizosaccharomyces pombe
Source: Gene Ontology annotations
Aspect: biological process
Evidence codes: IBA biological aspect of ancestor; IEA electronic annotation; IGI genetic interaction; IMP mutant phenotype

The chemical reactions and pathways resulting in the breakdown of a messenger RNA (mRNA) molecule, initiated by the enzymatic addition of a sequence of uridylyl residues (polyuridylation) at the 3' end of the target mRNA.

Genes annotated directly (6):
- cid1 (terminal uridylyltransferase Cid1): involved in, IBA; IEA
- cid11 (poly(A) polymerase Cid11): involved in, IBA
- cid13 (cytoplasmic poly(A) polymerase Cid13): involved in, IBA
- cid16 (poly(A) polymerase Cid16): involved in, IMP PMID:39333464; IBA; IEA
- dis32 (3'-5'-exoribonuclease Dis32): involved in, IMP PMID:23503588; IGI with cid1 PMID:39333464; IEA
- ski2 (Ski complex RNA helicase Ski2): involved in, IGI with cid1 PMID:39333464

Identifier: GO:1990074
Parent terms: is a mRNA catabolic process; is a modification-dependent macromolecule catabolic process; is a mRNA destabilization
Child terms with annotated genes: polyuridylation-dependent decapping of nuclear-transcribed mRNA (1)
